CCDC124
Homo sapiens, Harmonizome dataset Pathway Commons Protein-Protein Interactions

coiled-coil domain containing 124.  (NCBI Entrez Gene Database, 115098)

Link: http://www.ncbi.nlm.nih.gov/gene/115098
Set type: interacting protein
Association: protein-protein associations from low-throughput or high-throughput protein-protein interaction data
Measurement: association by data aggregation

Genes (633):
ABCF1, ABHD12, ABT1, ACLY, ACOT8, ACOT9, ACTB, ADARB1, AFG3L2, AIFM1, AIMP1, AIMP2, AKAP8, ALG1, ALYREF, AP2A1, APEX1, API5, ARCN1, ARL8A, ARRB1, ASF1A, ASPH, ATP1A1, ATP1B3,
ATP2A2, ATP5F1A, ATP5F1C, ATP5F1D, ATP5MF, ATP5MG, ATP5MK, ATP5PB, ATP5PD, ATP5PF, ATP5PO, ATXN10, ATXN2L, AUP1, AURKB, BAG2, BAX, BCAP31, BSG, BYSL, BZW1, C1QBP, C3, CALM1, CAND1,
CANX, CAPRIN1, CCAR1, CCDC47, CCDC85C, CCNA2, CCT2, CCT3, CCT4, CCT5, CCT6A, CCT7, CDC5L, CDIPT, CDK3, CEPT1, CHCHD1, CHCHD3, CHCHD6, CHP1, CIRBP, CKAP5, CLPB, CLPP, CLPX,
CLTA, CNP, COX17, COX4I1, COX5A, COX6C, COXFA4, CPSF1, CPSF2, CPSF6, CPSF7, CPT2, CSDE1, CSE1L, CSNK2B, CWF19L1, CYB5B, CYB5R3, DAD1, DARS1, DAZAP1, DBR1, DDX1, DDX17, DDX18,
DDX21, DDX39B, DDX3X, DDX46, DDX47, DDX5, DDX54, DDX55, DDX6, DHCR7, DHRS2, DHRS7, DHRS7B, DHX15, DHX16, DHX30, DHX38, DHX9, DICER1, DKC1, DNAJA1, DNAJA2, DNAJA4, DNAJC11, DNAJC7,
DNAJC9, DPM1, DPY30, DRG1, DUS3L, EBNA1BP2, ECPAS, EDC4, EEF1B2, EEF1G, EEF2, EFTUD2, EHHADH, EIF2AK2, EIF2S1, EIF2S2, EIF2S3, EIF3A, EIF3C, EIF3D, EIF3F, EIF3L, EIF4A1, EIF4B, EIF4E,
EIF4G1, EIF4H, EIF5B, EIF6, ELAVL1, ELOB, ELOC, EMD, EMG1, EML4, EPHX1, EPRS1, ERLIN2, ESF1, ESYT2, EWSR1, EXOSC4, FAM162A, FAM186B, FANCD2, FANCI, FARP1, FARSA, FARSB, FASTKD2,
FBL, FEN1, FKBP8, FN1, FTSJ3, FUBP1, FUS, FXR1, G3BP1, G3BP2, GCN1, GEMIN5, GID8, GIGYF1, GNB3, GNL3, GPKOW, GTF2I, GTF3C3, GTF3C5, GTPBP1, GTPBP10, GTPBP4, GUF1, H1-2,
H3-3A, H4C6, HACD3, HADHA, HADHB, HDLBP, HEXIM1, HEXIM2, HKDC1, HM13, HMGB1, HMGB2, HMGB3, HNF4A, HNRNPA0, HNRNPA1, HNRNPA2B1, HNRNPA3, HNRNPAB, HNRNPC, HNRNPCL1, HNRNPD, HNRNPDL, HNRNPH1, HNRNPK,
HNRNPL, HNRNPLL, HNRNPM, HNRNPR, HNRNPU, HS2ST1, HSD17B12, HSDL2, HSP90AA1, HSP90AB1, HSPA6, HSPA8, HSPA9, HSPBP1, IARS1, IFRD1, IGF2BP1, IGF2BP2, IGF2BP3, IK, ILF2, ILF3, IMMT, IMP3, IMPDH2,
IRAK1, IRS4, KARS1, KCTD17, KHDRBS1, KHSRP, KPNA2, KPNB1, KRTCAP2, LAMP1, LARP1, LETM1, LMAN1, LMAN2, LRPPRC, LRRC47, LRRC59, LSM14A, LUC7L, LUC7L2, LUC7L3, LYAR, LYPLAL1, M6PR, MAD2L1,
MAIP1, MAP4, MARCKS, MARS1, MCM3, MCM5, ME2, MICU1, MLF2, MLLT11, MMS19, MOGS, MOV10, MPHOSPH10, MRPS12, MTA2, MTREX, MYBBP1A, NAP1L1, NARS1, NDUFA13, NDUFA5, NDUFA8, NDUFAF3, NDUFAF4,
NDUFS3, NDUFS7, NELFA, NELFB, NELFCD, NIPSNAP1, NME1, NME2, NMT1, NOC3L, NOC4L, NOLC1, NOMO3, NONO, NOP2, NOP53, NOP9, NSUN2, NUCLEOLIN, NUDT21, NUP205, OSBPL8, P4HB, PABPC1, PABPC4,
PABPN1, PARP1, PCBP1, PCBP2, PCNA, PCYOX1, PECR, PEG10, PEG3, PGD, PGRMC1, PGRMC2, PHB1, PHB2, PHGDH, PIP4K2A, PLK1, PLOD1, PNKD, POLDIP2, POLR1C, POLR2B, POLR2C, POLR2E, POLR2H,
POLR3A, POLR3C, POLR3D, POLRMT, POP1, POP5, PPP1CA, PPP1CC, PPP1R10, PPP2CB, PPP2R1A, PPP2R1B, PPP2R5C, PPP6C, PRKDC, PRKRA, PRMT1, PRP4K, PRPF19, PRPF6, PRPF8, PSMD2, PSMD6, PSPC1, PTRH2,
PURA, PUS1, PUS7, QARS, RAB10, RAB11A, RAB14, RAB1B, RAB21, RAB5C, RAB6A, RAB7A, RAD23A, RANBP1, RANBP9, RARS1, RBBP4, RBM10, RBM14, RBM3, RBM39, RBM42, RBMX, RCC1, RCN2,
RFT1, RNMT, RPL12, RPL13, RPL15, RPL17, RPL18, RPL19, RPL21, RPL22, RPL23, RPL23A, RPL24, RPL26, RPL27, RPL27A, RPL29, RPL3, RPL31, RPL35, RPL36, RPL38, RPL4, RPL5, RPL6,
RPL7, RPL8, RPLP1, RPLP2, RPN1, RPN2, RPP30, RPS10, RPS11, RPS12, RPS13, RPS14, RPS15A, RPS17, RPS18, RPS2, RPS23, RPS24, RPS25, RPS26, RPS27, RPS28, RPS29, RPS3, RPS3A,
RPS4X, RPS4Y1, RPS6, RPS7, RPS8, RPS9, RPSA, RRP12, RSL1D1, RTCB, RTRAF, RUVBL1, RUVBL2, SACM1L, SART1, SCAF4, SCAMP3, SCO2, SDF4, SDHA, SEC22B, SEC61A1, SEC61B, SERBP1, SF3A1,
SF3A3, SF3B1, SF3B2, SF3B3, SF3B5, SFPQ, SFXN1, SGPL1, SKP1, SLC16A1, SLC1A5, SLC25A1, SLC25A10, SLC25A11, SLC25A12, SLC25A13, SLC25A18, SLC25A3, SLC25A4, SLC25A5, SLC25A6, SLC37A4, SLC3A2, SLIRP, SMARCC1,
SMC4, SMU1, SND1, SNRNP200, SNRNP70, SNRPA, SNRPB2, SNRPC, SNRPD1, SNRPD2, SNRPD3, SNRPE, SNRPF, SPATS2L, SPTLC1, SRP14, SRP9, SRPRA, SRPRB, SRSF1, SRSF2, SRSF3, SRSF4, SRSF5, SRSF6,
SRSF7, SRSF9, SSB, SSBP1, SSR1, SSR3, SSR4, ST13, STAT2, STAT3, STAU1, STAU2, STIP1, STOML2, STRAP, STUB1, SUB1, SUPV3L1, SV2A, SYNCRIP, SYNGR1, SYNJ2BP, TAF15, TAGLN2, TARBP2,
TARDBP, TARS2, TCP1, TECR, TFAM, TFB2M, TFPI, TFRC, TIMM10, TIMM23, TIMM50, TJP1, TJP2, TM9SF2, TMED10, TMED2, TMEM109, TMEM205, TMEM214, TMEM33, TMX1, TNPO2, TNPO3, TNS2, TOLLIP,
TOMM22, TOMM70, TOP1, TOX4, TRIM28, TRMT112, TRMT2A, TRMT6, TRMT61A, TSLIG3A, TSLIG3B, TSN, TSR1, TTC1, TUBA1C, TUBB, TUBB2A, TUBB3, TUBB4A, TUBB4B, TUBB6, TXN, U2AF1, U2AF2, U2SURP,
UBAP2L, UBC, UBE2C, UFL1, UQCRC1, UQCRC2, USP10, USP39, USP7, VAMP3, VAPA, VARS2, VAT1, VDAC1, VDAC2, VIM, XPO1, XPO5, XPOT, XRCC5, XRCC6, XRN2, YBX1, YWHAB, YWHAE,
YWHAZ, ZC3H15, ZC3H4, ZC3HAV1, ZMPSTE24, ZNF346, ZNF787, ZNG1F
